Organism: Homo sapiens
Source: Enrichr library Rummagene signatures
Set type: gene sets mined from supplementary tables of open-access papers
Resource: https://rummagene.com/

Labelled down (50):
ADAMTS14 ADCYAP1 ADGRB2 ADIPOQ AK4 AK4P3 ALG1 ALG1L2 ALOX15 BMAL2 BNC1 CACNA1G CCDC178 CCL2 CCR10 CDCA2 CDH26 CHGA CHRDL2 CLDN1 CLEC10A CLEC4G CNIH3 COL15A1 COL5A2
CPA3 CPNE7 CR2 CSGALNACT1 CTHRC1 CTSG CXCL12 DIO2 ECE2 EMID1 ESPNL FBLIM1 FKBP10 FOXL1 GJB2 GJB3 GPR12 GRIN2C HCN4 HNF1A HOXA6 HPGDS NALF1 NALF2 SACK1F

Set: PMC6969427-10020 2019 135 MOESM1 ESM.xlsx-Asthma-IPF-Down-Regulated DIPs
Study: PMC6969427
